# positive regulation of glycoprotein metabolic process

Organism: Canis lupus familiaris
Source: Gene Ontology annotations
Aspect: biological process
Evidence codes: IEA electronic annotation

Any process that activates or increases the frequency, rate or extent of glycoprotein metabolic process.

Genes annotated directly (1):
- RAB1A (RAB1A, member RAS oncogene family): involved in, IEA

Further genes annotated to more specific terms (5):
RECK TCF7L2 RAMP1 PXYLP1 CTNNB1

Identifier: GO:1903020
Synonyms: positive regulation of glycoprotein metabolism; up regulation of glycoprotein metabolic process; up regulation of glycoprotein metabolism; up-regulation of glycoprotein metabolic process; up-regulation of glycoprotein metabolism; upregulation of glycoprotein metabolic process
Parent terms: is a positive regulation of protein metabolic process; is a regulation of glycoprotein metabolic process
Regulates: positively regulates glycoprotein metabolic process
Child terms with annotated genes: positive regulation of glycoprotein biosynthetic process (5)
